GO term: oculomotor nerve formation
Species: Sus scrofa
Database: Gene Ontology annotations
Description: The process that gives rise to the oculomotor nerve. This process pertains to the initial formation of a structure from unspecified parts. This motor nerve innervates all extraocular muscles except the superior oblique and the lateral rectus muscles. The superior division supplies the levator palpebrae superioris and superior rectus muscles. The inferior division supplies the medial rectus, inferior rectus and inferior oblique muscles. This nerve also innervates the striated muscles of the eyelid. Pupillary constriction and lens movement are mediated by this nerve for near vision. In the orbit the inferior division sends branches that enter the ciliary ganglion where they form functional contacts (synapses) with the ganglion cells. The ganglion cells send nerve fibers into the back of the eye where they travel to ultimately innervate the ciliary muscle and the constrictor pupillae muscle.
Identifier: GO:0021623
Parent terms: is a cranial nerve formation; part of oculomotor nerve morphogenesis
Aspect: biological process
Evidence codes: IEA electronic annotation

Genes annotated directly (1):
- PHOX2A (paired like homeobox 2A): involved in, IEA
